Organism: Canis lupus familiaris
Source: Gene Ontology annotations
Aspect: biological process
Evidence codes: IEA electronic annotation

Genes annotated directly (2):
- CTNNB1 (catenin beta 1): involved in, IEA
- OSR1 (odd-skipped related transcription factor 1): involved in, IEA

GO term: embryonic skeletal limb joint morphogenesis
The process, occurring in the embryo, in which the anatomical structures of a skeletal limb joint are generated and organized. A skeletal limb joint is the connecting structure between the bones of a limb.
Identifier: GO:0036023
Parent terms: is a limb joint morphogenesis; is a embryonic skeletal joint morphogenesis; part of embryonic limb morphogenesis
